anus
Caenorhabditis elegans, Alliance of Genome Resources curated wild-type expression

openning of the rectum

Identifier: WBbt:0005364
Parent terms: is a extracellular component; part of alimentary system

Genes expressed here (13):
- amx-2 (monoamine oxidase): (Nematoda Life Stage, in situ reporter) PMID:28213524
- csk-1 (Serine-threonine/tyrosine-protein kinase catalytic domain-containing protein;Tyrosine-protein kinase csk-1): (Nematoda Life Stage, in situ reporter) PMID:12527374
- cuti-1 (Protein cuti-1): (Nematoda Life Stage, in situ reporter) PMID:19357781
- F55H12.4 (DB domain-containing protein): (Nematoda Life Stage, in situ reporter) PMID:19543383
- glp-1 (glp-1/Notch intracellular domain): (Nematoda Life Stage, in situ reporter) PMID:21549604
- magi-1 (Guanylate kinase;Membrane-associated guanylate kinase, WW and PDZ domain-containing protein 2;PDZ domain-containing protein): (Nematoda Life Stage, immunohistochemistry) PMID:19242552
- manf-1 (Mesencephalic astrocyte-derived neurotrophic factor homolog): (L4 larva Ce, in situ reporter) PMID:30147641
- mom-5 (Protein mom-5): (Nematoda Life Stage, in situ reporter) PMID:17076889
- pac-1 (GTPase-activating protein pac-1;PH domain-containing protein;Rho-GAP domain-containing protein): (Nematoda Life Stage, in situ reporter) PMID:11997343
- pezo-1 (Piezo-type mechanosensitive ion channel component 1): (Nematoda Life Stage, in situ reporter) PMID:35100363
- src-1 (Tyrosine protein-kinase src-1): (Nematoda Life Stage, in situ reporter) PMID:12527374
- src-2 (Tyrosine protein-kinase src-2): (Nematoda Life Stage, in situ reporter) PMID:12527374
- uev-1 (Ubiquitin-conjugating enzyme E2 ): (Nematoda Life Stage, in situ reporter) PMID:21179194
